GO term: protein import into mitochondrial matrix
Species: Candida albicans SC5314
Database: Gene Ontology annotations
Description: The import of proteins with mitochondrial targeting sequence from the cytosol across the mitochondrial outer and inner membranes into the matrix via TOM-TIM23-PAM.
Identifier: GO:0030150
Synonyms: mitochondrial matrix protein import; protein transport into mitochondrial matrix; TOM-TIM23-PAM presequence matrix import pathway
Parent terms: is a protein transmembrane import into intracellular organelle; is a protein localization to mitochondrion; is a import into the mitochondrion; is a mitochondrial protein import pathway
Aspect: biological process
Evidence codes: IBA biological aspect of ancestor

Genes annotated directly: involved in, IBA (18):
CAALFM_C100460WA, CAALFM_C500350CA, FMP28, MDJ2, MGE1, PAM16, PAM17, PAM18, TIM17, TIM21, TIM23, TIM44, TIM50, TOM20, TOM22, TOM40, TOM7, TOM70
